Organism: Gallus gallus
Source: Gene Ontology annotations
Aspect: cellular component
Evidence codes: IBA biological aspect of ancestor; IEA electronic annotation

Genes annotated directly (2):
- ITGA4: part of, IBA; IEA
- ITGB1: part of, IEA

GO term: integrin alpha4-beta1 complex
An integrin complex that comprises one alpha4 subunit and one beta1 subunit.
Identifier: GO:0034668
Synonyms: alpha4-beta1 integrin complex; VLA-4 complex
Parent terms: is a integrin complex
